# regulation of neutrophil migration

Organism: Sus scrofa
Source: Gene Ontology annotations
Aspect: biological process
Evidence codes: IBA biological aspect of ancestor

Any process that modulates the frequency, rate or extent of neutrophil migration.

Genes annotated directly (1):
- RAC2 (Rac family small GTPase 2): involved in, IBA

Further genes annotated to more specific terms (21):
- A0A8W4FHP1
- ADAM8 (ADAM metallopeptidase domain 8)
- BST1 (bone marrow stromal cell antigen 1)
- C3AR1 (complement C3a receptor 1)
- C5AR1 (complement C5a receptor 1)
- C5AR2 (complement C5a receptor 2)
- CCL19 (C-C motif chemokine ligand 19)
- CD74 (CD74 molecule)
- DPP4 (dipeptidyl peptidase 4)
- FGD4 (FYVE, RhoGEF and PH domain containing 4)
- FUT4 (fucosyltransferase 4)
- IL23A (interleukin 23 subunit alpha)
- JAM3 (junctional adhesion molecule 3)
- LOC102166402 (Xg glycoprotein (Xg blood group))
- MCU (mitochondrial calcium uniporter)
- MDK (midkine)
- MOSPD2 (motile sperm domain containing 2)
- PERP (p53 apoptosis effector related to PMP22)
- SLIT2 (slit guidance ligand 2)
- TNFAIP6 (TNF alpha induced protein 6)
- XCL1 (chemokine (C motif) ligand 1)

Identifier: GO:1902622
Parent terms: is a regulation of leukocyte migration
Regulates: regulates neutrophil migration
Child terms with annotated genes: regulation of neutrophil chemotaxis (17); negative regulation of neutrophil migration (4); positive regulation of neutrophil migration (15); regulation of neutrophil extravasation (4)
